Organism: Homo sapiens
Source: Enrichr library GO Biological Process 2026
Set type: genes annotated to a Gene Ontology biological process
Resource: http://www.geneontology.org/

Genes (362):
ABR, ACKR2, ACKR3, ACKR4, ADAM17, ADAM8, AGTR1, AKAP13, AKAP6, AKT1, AMFR, APP, ARAF, ARFIP2, ARHGAP1, ARHGAP12, ARHGAP15, ARHGAP18, ARHGAP27, ARHGAP30, ARHGAP31, ARHGAP32, ARHGAP33, ARHGAP8, ARHGAP9,
ARHGEF18, ARHGEF2, ARHGEF28, ARL3, ATF1, ATF4, ATG14, BATF, BATF2, BATF3, BCL3, BCR, BIRC2, BIRC3, BRAF, BRAP, BTK, BTRC, C1QBP, C3AR1, CAMKK2, CARD11, CCDC88A, CCDC88C, CCL20,
CCL3, CCR1, CCR10, CCR2, CCR3, CCR4, CCR5, CCR6, CCR7, CCR8, CCR9, CCRL2, CD160, CEBPA, CEBPB, CEBPD, CEBPE, CEBPG, CGA, CHP1, CHRM3, CHUK, CITED1, CREB1, CREB3,
CREBBP, CREBZF, CREM, CX3CR1, CXCL8, CXCR1, CXCR2, CXCR3, CXCR4, CXCR5, CXCR6, DDAH1, DDIT3, DEFB1, DEFB124, DELE1, DGKH, DIRAS1, DIRAS2, DIRAS3, DOCK1, DUSP5, DUSP6, DUSP7, DUSP9,
DVL3, EDN1, EDNRA, EDNRB, EGFR, EIF2AK1, EIF2AK3, EP300, ERBB2, ERBB3, EZR, FCGR3A, FGF13, FGFR1, FGFR3, FKBP1B, FOS, FOSL1, FPR1, FPR2, FSHB, FSHR, GAB2, GATA3, GMIP,
GNA15, GUCY1A1, GUCY1B1, HACD3, HIPK2, HRAS, HSF1, HTR2B, IGF1R, IKBKB, IKBKG, IL31RA, IRAK1, IRAK2, IRAK4, IRS1, IRS2, IRS4, JUN, JUNB, KRAS, KRIT1, KSR2, LACRT, LAT,
LAT2, LRP2, LRRK2, MAF, MAFB, MAGI2, MAP2K1, MAP2K2, MAP2K3, MAP2K4, MAP2K5, MAP2K6, MAP3K1, MAP3K11, MAP3K14, MAP3K19, MAP3K2, MAP3K20, MAP3K3, MAP3K4, MAP3K5, MAP3K7, MAP3K8, MAP4K4, MAPK1,
MAPK12, MAPK14, MAPK3, MAPK7, MAPK8, MAPK8IP2, MAPKAPK2, MAPKAPK3, MCTP1, MCTP2, MCU, MEF2C, MINK1, MKRN2, MOS, MROH2B, MTOR, MYC, MYD88, MYO16, MYO18A, NCALD, NDNF, NF1, NFE2,
NFE2L1, NFE2L2, NFE2L3, NFKB1, NFKB2, NFKBIA, NLRC3, NMUR1, NOD2, NOS1, NOS2, NOS3, NPM1, NRAS, NRTN, NUCB1, NUCB2, NUDT4, NYAP1, NYAP2, OMA1, OPRL1, ORAI1, P2RX4, P2RX7,
P2RY11, P2RY12, PABPN1, PAK1, PDK1, PDPK1, PIAS2, PIK3C2A, PIK3C2B, PIK3C2G, PIK3CA, PIK3CB, PIK3CD, PIK3CG, PIK3R1, PIK3R2, PIK3R3, PIK3R4, PIK3R5, PLA2G4B, PLCD1, PLCD4, PLCE1, PLCG1, PLCG2,
PLD1, PLD2, PLEKHA1, PLVAP, POMC, POU4F2, PPP1CB, PPP1CC, PPP1R9A, PPP1R9B, PPP5C, PRKACA, PRKCD, PTEN, PTGDR2, PTPN3, PTPN7, QRICH1, RAB18, RAB38, RAB42, RAB6C, RAC1, RAF1, RALBP1,
RALGAPA1, RAPGEF2, RAPGEF5, RASGRP3, RASL10A, RASL12, RBPMS, RBX1, RCAN1, RCAN2, RCAN3, RCE1, REL, RELA, RELB, RERG, RGCC, RGL1, RGS19, RHEB, RHEBL1, RILPL1, RIN2, RIPK1, RIPK2,
RIT2, RRAD, RRAGC, RUNDC3A, RUNX2, RYR2, SAMD14, SBK2, SCG2, SELE, SHANK3, SIAH2, SMAD1, SMAD2, SMAD3, SMAD4, SMAD5, SMAD6, SMAD7, SMAD9, SPHK1, SRCAP, SRPK2, STAT3, STUB1,
TAB1, TAB2, TAB3, TAOK3, TBK1, TCP11, TIAM1, TIAM2, TLR7, TLR8, TLR9, TNFSF11, TNIK, TNK2, TPCN2, TRADD, TRAF2, TRAF6, TREML1, TRIM8, TRPM4, TSC2, TSPAN18, TYRO3, USP17L2,
VAV1, VAV2, VAV3, WWTR1, XBP1, XCR1, YWHAE, ZDHHC9, ZFP36, ZFP36L1, ZMIZ1, ZMIZ2

Set: Intracellular Signaling Cassette (GO:0141124)
